Relations of Homo sapiens HARS2 in MSigDB transcription factor motif sets, through Pathway Commons

HARS2 has its expression controlled by ELK1; FOXF2; GABPA; GABPB2; ITGAL; SP1.